Gene set: Pediatric Obesity
Species: Homo sapiens
Database: Harmonizome dataset DisGeNET Gene-Disease Associations
Link: https://www.disgenet.org/browser/0/1/0/C2362324
Set type: disease
Association: gene-disease associations curated from genetic association studies
Measurement: genetic association by data aggregation from genome-wide association and other genetic association studies

Genes (179):
ACACB, ACAD8, ADA, ADCY3, ADIPOQ, ADRB3, AKR1B1, AKTIP, ALB, ALMS1, AMD1, AMY1A, AMY1B, AMY1C, ANGPT1, ANGPTL4, APOA1, APOA5, APOE, AQP7, ARHGEF2, ARID5B, ARSD, ATP5F1E, BBS2,
BBS4, BCKDHB, BCL2, BDNF, BNIP3, CALCR, CALR, CAT, CD5L, CD69, CETP, CNP, CNR1, CNR2, CRP, DNMT1, DRD2, DRD4, DST, EBP, ELAVL2, ENHO, ENPP1, FAAH, FABP4,
FAT1, FDXR, FETUB, FGF21, FTO, GAD2, GC, GCG, GCKR, GDF15, GH1, GHR, GHRL, GHSR, GIPR, GNB3, GNPDA2, GPT, GPX1, GPX4, GPX5, GPX6, GRN, GYS2, HDAC4,
HFE, HIF3A, HP, HSD11B1, IGF1, IGF2, IL10, IL17A, IL22, IMPDH2, INS, IRS1, ITIH4, KCNC2, KCTD15, KLF13, LEP, LEPR, LGALS1, LIMD2, LMNA, LMX1B, LPL, LRAT, LRP1B,
MAGEL2, MAP2K5, MBOAT7, MC3R, MC4R, MCHR2, MEST, MKKS, MMP2, MMP9, MSRA, MT-ATP6, MT-CYB, MTNR1B, MYCBP, NAMPT, NEDD4L, NLK, NMS, NMU, NOS3, NPY2R, NR0B2, NUCB2, OLFM4,
OXTR, PCK1, PCSK1, PDE8B, PER3, PEX1, PGF, PLIN1, PMAIP1, PNPLA3, POMC, PON1, PPARA, PPARG, PTH, PTPRN2, PTPRS, PYY, RAMP2, RBP4, RETN, RORC, RRAS2, SAA1, SCD,
SCG5, SERPINE1, SFRP5, SH2B1, SIRT1, SKA1, SLC6A4, SLC6A8, SOCS3, SOD2, SORT1, SOST, STAT3, STEAP4, TGFB1, TM6SF2, TMEM134, TMEM18, TNF, TNFRSF11B, TNMD, TNNI3K, TST, UCP1, UCP2,
UCP3, VEGFA, WASF1, ZNF771
